adult rectal papilla
Drosophila melanogaster, Alliance of Genome Resources curated wild-type expression

Paired papilla projecting from the side wall into the lumen of the rectal sac. Each papillae is a conical thick-walled invagination of the epithelium 100-150um high and 65-85um in diameter basally, containing a narrow central cavity occupied by a bundle of five trachea (Miller, 1950).

Identifier: FBbt:00003146
Parent terms: is a multicellular structure; part of adult rectal sac

Genes expressed here (2):
- RYa (RYamide): (adult stage, immunohistochemistry) PMID:28286046
- yin (yin): (adult stage, western) PMID:9730971
